# A673 BONE

Organism: Homo sapiens
Source: Enrichr library Cancer Cell Line Encyclopedia
Set type: genes highly expressed in a cancer cell line relative to other lines
Resource: https://portals.broadinstitute.org/ccle/home

Genes (255):
PTGER3, CSTPP1, DACT2, LRFN5, EDNRA, DLX5, LINC00294, MCF2, PGLYRP2, NCKAP5, OTX2-AS1, OLFM2, IGF1, CYRIA, ZC3H13, IQCN, HSD11B1L, KRTAP4-9, SOX1, TAFA5, CRLF1, FLRT1, TRPC4, PAX3, PRAC2,
SERTM1, LOC100506128, NPY1R, ADRB3, PEG3-AS1, PLPP6, SLC10A7, TRAV39, SNX18, LOC286178, LOC100506725, NDST4, SYT6, CACNG3, HOXD9, PAX7, SMPD1, ATXN7L1, CHST1, AMBRA1, PLD5, PPARGC1B, LOXHD1, MYOM2, NKX2-2,
GSC, EWSAT1, ARX, NR0B1, ABHD6, LOC255480, CUX2, KCNA2, DAPK2, ADGRA2, EPB41, PRKCB, SLC30A3, PRSS35, LOC100506331, FRZB, CAMK1G, ENPEP, NPY, CCDC171, PCDHGA11, SLCO5A1, RBM11, LOC219731, LDB2,
VMO1, CER1, ACTN2, ABCA13, SLC24A3, HTR1F, APCDD1, LOC100506368, WDR70, CYP4F22, EBF3, TAFA2, SCNN1G, BCL11B, CRABP1, PCDHAC2, SPART-AS1, CDH23, SIM2, GLG1, FDX1, LRRC10B, KCNE4, CORO6, CKAP5,
AGBL3, EMCN, CCK, LINGO2, ADRA1D, SPHKAP, RPH3A, LONRF1, AMER2, TRAV6, LPAR4, HOXD8, ZIM2, KL, FCGRT, EGR4, PEG3, CLUL1, TCERG1L, RAX, DAB1, ASIC2, CLVS2, ADGRG2, ITM2A,
OLFML3, LRFN2, LOC285441, QRFPR, LMF1, PCSK2, C6, DNAL4, LINC02716, LIPI, NCKAP1L, PHOSPHO1, DLGAP1, ZIC3, ZNF704, CPB2, ZBTB16, TRMT9B, RIPPLY3, NPW, SLC35F3, ACP3, NRDC, TSPAN11, FZD4,
HGFAC, DKK2, MACROH2A2, SPATA6L, TRPM4, CALCB, GRIK2, DCC, LRRC4C, GIP, FBLN7, MDFI, JAKMIP2, POU3F1, KAAG1, PPP1R1A, COL21A1, OLFM1, XG, TEX36, CD248, HMCN1, PSMC3, CYYR1, HS3ST4,
AK7, ARC, ATG13, NOS1, PENK, NPTXR, LOC390940, POU4F2, SMR3B, EGR2, TEX26, CDH12, CDH8, LOC100506013, ADRB1, MARCHF1, TSPEAR, LOC100505746, SPMIP8, EGFLAM, SYNDIG1, PCDH17, HOXD11, ANKRD26P3, GOT1L1,
KCNN1, NPY5R, MFAP4, NELL2, KMO, CNMD, DCLRE1A, CSRNP3, MCEMP1, AMBN, NPB, HOXD13, PLA2G3, ZIC5, BARX2, GPR174, LINC00410, TEKT2, SAG, LOC100506870, SHISA6, KDSR, SYNPR, GRP, TRDN,
CACNB2, POU1F1, ALDH1L1, PCDH10, XKR4, OLFM3, CAPRIN1, DLG2, OTX2, SAMD14, TBC1D15, NPAS3, SIAH3, RNF141, LOC647107, CSPG5, LINGO1, IGSF10, SALL2, GSTM4, MTNR1A, TNFAIP6, AKAP7, GAS1, A2ML1,
NTNG1, PKP1, PRAC1, FZD1, HOXD10
